Set: TG(22:1(13Z)/22:2(13Z,16Z)/22:1(13Z))
Species: Homo sapiens
Database: Harmonizome dataset HMDB Metabolites of Enzymes
Link: http://www.hmdb.ca/metabolites/HMDB51748
Set type: metabolite
Association: protein-metabolite associations by manual literature curation
Measurement: association by literature curation

Genes (34):
- APOA1 (apolipoprotein A1)
- APOA4 (apolipoprotein A4)
- APOA5 (apolipoprotein A5)
- APOB (apolipoprotein B)
- APOC3 (apolipoprotein C3)
- APOE (apolipoprotein E)
- CD36 (CD36 molecule (CD36 blood group))
- CEL (carboxyl ester lipase)
- CES1 (carboxylesterase 1)
- CETP (cholesteryl ester transfer protein)
- CPT1A (carnitine palmitoyltransferase 1A)
- CPT1B (carnitine palmitoyltransferase 1B)
- CPT2 (carnitine palmitoyltransferase 2)
- DGAT1 (diacylglycerol O-acyltransferase 1)
- DGAT2 (diacylglycerol O-acyltransferase 2)
- LIPA (lipase A, lysosomal acid type)
- LIPC (lipase C, hepatic type)
- LIPE (lipase E, hormone sensitive type)
- LIPF (lipase F, gastric type)
- LIPG (lipase G, endothelial type)
- LPL (lipoprotein lipase)
- MGLL (monoglyceride lipase)
- MOGAT1 (monoacylglycerol O-acyltransferase 1)
- MOGAT2 (monoacylglycerol O-acyltransferase 2)
- MOGAT3 (monoacylglycerol O-acyltransferase 3)
- MTTP (microsomal triglyceride transfer protein)
- P4HB (prolyl 4-hydroxylase subunit beta)
- PLB1 (phospholipase B1)
- PNLIP (pancreatic lipase)
- PNLIPRP1 (pancreatic lipase related protein 1)
- PNLIPRP2 (pancreatic lipase related protein 2 (gene/pseudogene))
- PNPLA3 (patatin like domain 3, 1-acylglycerol-3-phosphate O-acyltransferase)
- PNPLA4 (patatin like domain 4, phospholipase and triacylglycerol lipase)
- SLC27A1 (solute carrier family 27 member 1)
